Organism: Mus musculus
Source: MSigDB 2026.2.Mm, Mammalian Phenotype Ontology

Members (12):
- Adm (adrenomedullin)
- Baiap2 (brain-specific angiogenesis inhibitor 1-associated protein 2)
- Clec1b (C-type lectin domain family 1, member b)
- F5 (coagulation factor V)
- Fga (fibrinogen alpha chain)
- Fgr (FGR proto-oncogene, Src family tyrosine kinase)
- Hspg2 (perlecan (heparan sulfate proteoglycan 2))
- Itgb3 (integrin beta 3)
- Pdgfrb (platelet derived growth factor receptor, beta polypeptide)
- Ramp2 (receptor (calcitonin) activity modifying protein 2)
- Selp (selectin, platelet)
- Treml1 (triggering receptor expressed on myeloid cells-like 1)

Set: MP_SKIN_HEMORRHAGE
bleeding into the skin
Exact source: MP:0011514
